PHB2 (prohibitin 2)
Homo sapiens, TFLink, small- and large-scale evidence

Targets (168):
AAAS, ACRBP, ACSL6, AFG2B, AGRN, AHI1, AQP8, ARF4, ARFGEF2, ARNT, ARRDC2, ASIC1, ASIC4, ATG4D, ATP2B4, AXL, BAHCC1, BCCIP, BLTP3B, BSG, BTG2, C11orf21, C17orf58, CA1, CAMK2N1,
CASS4, CEP95, CHCHD2, CHD4, CHMP3, CHPT1, CLEC16A, CLP1, CLTC, CNGB1, CPQ, CPXM1, CRKL, DAAM1, DAZAP1, DDA1, DDX1, DNAAF5, DNAJB2, DNHD1, EGFL7, EHD1, ENAM, ERCC2, EXOSC10,
EXOSC7, FAM234B, FAXDC2, FCMR, FKBP8, FKSG62, FOXO3, FOXO4, G6PD, GARRE1, GET4, GFI1B, GMFB, GUK1, GYPA, GYPB, GYPE, HDAC6, HDDC2, HEMGN, HMBS, HOMER2, IL1R1, IQGAP1, KCNQ4,
KIRREL2, KLHL22, KRTAP1-3, LAMP1, LYL1, MAN2A2, MARCHF2, MCAM, MEGF11, MFAP3L, MIIP, MYO5B, NACC1, NECAB2, NECTIN2, NFE2, NFIX, NFKBIE, NIPSNAP2, NLRP7, NME2, NPL, NUP155, NXT2, PDE6G,
PIGL, PIK3AP1, PISD, PLA2G6, PLEKHA4, POGLUT1, PPOX, PPP1R15A, PREX1, PRKD1, PRSS8, PTMS, RABEP2, RANBP1, RBPJL, RFX1, RHBDD1, RHOBTB3, RIPOR3, RNF43, RNFT2, RPL22L1, RPS16, RUNX1T1, RUSF1,
S100Z, SACK1A, SDE2, SEPTIN9, SFRP5, SIN3B, SLC22A7, SLC8A2, SMG1, SPINK4, SPMIP8, SPTAN1, SYN3, TATDN3, TBC1D4, TBKBP1, TBL3, TCP11L2, TESMIN, TFR2, TKFC, TMBIM1, TMCC3, TMEM116, TNS1,
TRAPPC9, TRMT1, UBASH3A, UBE2O, UBE2QL1, UBTF, UQCC3, UROD, UROS, USP20, VILL, WIPI2, WNK4, YJU2, YPEL4, ZCCHC24, ZFPM2, ZNF83
